# mRNA 3'-UTR AU-rich region binding

Organism: Escherichia coli K-12
Source: Gene Ontology annotations
Aspect: molecular function
Evidence codes: IBA biological aspect of ancestor

Binding to a region containing frequent adenine and uridine bases within the 3' untranslated region of a mRNA molecule or in pre-mRNA intron. The ARE-binding element consensus is UUAUUUAUU. ARE-binding proteins control the stability and/or translation of mRNAs.

Genes annotated directly (1):
- qorA (putative quinone oxidoreductase 1): enables, IBA

Identifier: GO:0035925
Synonyms: adenylate/uridylate-rich element binding; mRNA 3'-UTR adenylate/uridylate-rich element binding
Parent terms: is a mRNA 3'-UTR binding
